GO term: histone H3R2 methyltransferase activity
Species: Homo sapiens
Database: Gene Ontology annotations
Description: Catalysis of the reaction: S-adenosyl-L-methionine + (histone H3)-arginine (position 2) = S-adenosyl-L-homocysteine + (histone H3)-N-methyl-arginine (position 2). This reaction is the addition of a methyl group to the arginine residue at position 2 of histone H3.
Identifier: GO:0070611
Synonyms: histone H3R2 arginine methyltransferase activity; histone methylase activity (H3-R2 specific); histone methyltransferase activity (H3-R2 specific); histone-arginine N-methyltransferase activity (H3-R2 specific); histone-H3R2 methyltransferase activity
Parent terms: is a protein-arginine N-methyltransferase activity; is a histone H3 methyltransferase activity
Aspect: molecular function
Evidence codes: IBA biological aspect of ancestor; IDA direct assay; IEA electronic annotation; IMP mutant phenotype; ISS sequence or structural similarity

Genes annotated directly (2):
- PRMT6 (protein arginine methyltransferase 6): enables, IDA PMID:17898714; IDA PMID:18079182; IEA
- CARM1 (coactivator associated arginine methyltransferase 1): enables, IMP PMID:17898714; ISS; IBA
